Organism: Gallus gallus
Source: Gene Ontology annotations
Aspect: biological process
Evidence codes: IBA biological aspect of ancestor; IEA electronic annotation; ISS sequence or structural similarity

Genes annotated directly (1):
- UBIAD1 (UbiA prenyltransferase domain containing 1): involved in, ISS; IBA; IEA

GO term: menaquinone biosynthetic process
The chemical reactions and pathways resulting in the formation of any of the menaquinones. Structurally, menaquinones consist of a methylated naphthoquinone ring structure and side chains composed of a variable number of unsaturated isoprenoid residues. Menaquinones that have vitamin K activity and are known as vitamin K2.
Identifier: GO:0009234
Synonyms: menaquinone anabolism; menaquinone biosynthesis; menaquinone formation; menaquinone synthesis; menatetrenone biosynthesis; menatetrenone biosynthetic process
Parent terms: is a menaquinone metabolic process; is a ketone biosynthetic process
